Gene list: HDAC2 HepG2 hg19
Species: Homo sapiens
Database: Enrichr library ENCODE TF ChIP-seq 2015
Set type: target genes near binding peaks of a transcription factor in ChIP experiments
Resource: http://genome.ucsc.edu/ENCODE/downloads.html

Genes (255):
CSTF1, TUBB2A, OSBPL6, BLCAP, RSRC1, GRB7, KDELR2, CCDC148, ZNF778, MYL6B, DGAT1, TOMM40L, WTAP, TGFB1, GAMT, DDI2, FKBP10, TMEM167B, EIF5B, H4C2, RNF213, GPC6, PIM1, NDUFB9, SPRED2,
SLC7A5P2, RNFT2, FANCL, THADA, SF3A3, MARCHF8, VIRMA, DRG2, NIT2, KXD1, DZIP3, NRBP1, MIS18BP1, RESF1, SLC20A2, SLC20A1, USPL1, EDC3, PLA2G12B, MRPL38, C8A, VIL1, ST3GAL5, HAL, MBL2,
ID1, RAP2B, ACOX1, UGT2B4, DAP, LPGAT1, MARF1, MTDH, PRPSAP1, TXNDC11, SLC7A5, TMEM82, PACSIN3, CILK1, FAHD1, FBXO32, TM4SF1, LOC100129046, KIF18B, BCL3, SERPINA1, KRT8, MTIF2, DCAF8, MAN1A1,
TDRD7, TMEM51-AS1, FRS2, RAB14, PABPC4, PUM3, ADH6, SRRM3, LOC646762, F5, AURKB, RRM2, RNF43, NKD1, HMOX1, SYNJ2, NAGPA, TIPARP, HNF4A, BEND3, MNX1, INTS12, TCF7L2, ZDHHC4, DTWD1,
POFUT3, ZFAND2B, PEX13, FRA10AC1, TGFBR2, LOC283050, DRG1, CUEDC2, ATR, SACK1G, TATDN1, GOLT1A, AMBP, SNHG7, DEK, DCBLD1, MYO18A, CTNND1, TK1, PTPRG, YTHDF2, SP5, EFL1, CYB5R4, SERPINA11,
RHBDF2, CLU, CCN2, HPX, CRLS1, RFC1, SSUH2, SLX4, PANK1, SCN9A, FAM227B, RAD23B, SNX24, BATF2, TMEM140, FZD4, APOH, MRPS26, RAD54L, ARHGEF28, PPID, IARS1, HPS6, DHCR24, LOC284751,
SLC25A13, B4GALT1, ADAT2, PTPRH, TBXAS1, SASH1, APOB, KIAA1586, APOA2, ABCA1, RBMS1, EDC4, LOC100506939, NCOA4, LOC729852, EARS2, RNU11, HIGD1A, C8B, SERPINF1, SKIL, FHOD1, HSD17B11, AP1S3, BRCA1,
RPP14, HNRNPUL1, MED23, SNTB1, KIF11, IFT38, RGN, AFF1, LPXN, MTMR12, HPD, TTR, TLE3, PPP1CB, SMIM19, ALDH3A2, TMEM51, SH3RF2, PLEKHM3, UGT2B7, CUEDC1, LOC100507203, POLD3, CCNA2, FOXA1,
A2M, ZNF783, SLC39A11, ERRFI1, NEIL3, TF, RDX, PRELID2, RAD18, APOF, HUS1, C1orf159, REPS1, GLTPD2, VTA1, FAHD2A, REV1, ERBB3, GSTCD, SLC45A4, STXBP6, FNDC4, LOC375190, CRIPTO, SGO2,
CBFA2T2, ANKRD40, TMBIM1, MGST2, TTC5, DLG1, ACTN4, HDIP1, NGEF, CABIN1, FGL1, MIR3615, FGA, HEBP2, ZC3H15, STEAP2, PLEKHA8, PERP, HAAO, RGL1, SERPINA10, POLI, TNS3, LOC401397, SCFD2,
PXK, CITED2, ABCC3, ASGR1, LIPT1
